Transcription factor: ZSCAN22 (zinc finger and SCAN domain containing 22)
Species: Homo sapiens
Database: ChEA3 tissue library, breast
Content: genes co-expressed with the factor in samples of this tissue

Co-expressed genes (300):
LRRC57 ZNF90P3 WDR17 ZNF556 ZNF674 CA5A HYKK C5AR2 DRAXIN ACBD7 PSPN SV2C MS4A4E ZNF347 CFAP221 TTLL9 METTL2B ZNF850 RPS6KA5 ZNF383 ATCAY IGHVII-30-43 CRX CHST6 SCAI
KIAA2012 MTO1 SAG ZNF793 FAM153B MAGEB10 RP11-331G2.6 SLC36A2 KCNA7 FFAR1 ZNF8 ZNF713 GEMIN6 OR51E2 SMG1P7 RP1-296G17.3 RP11-58E21.1 ZNF891 ZKSCAN3 EXD1 SLC27A5 ZNF554 MORN3 C2orf81 RP11-10O17.1
MTFMT IDO2 DPY19L2P2 AGO3 AP4S1 RP11-339B9.1 AP5S1 ATP1B4 EFCAB11 TMEM236 SLC35E3 RP11-486A14.1 AICDA C2orf92 RP11-153I24.5 ACOXL ZNF19 WDR31 RP11-169L17.3 GPR82 ZNF283 RILPL2 SVOP AC156455.2 TCF23
ZNF774 SNX29P2 RP11-307A17.2 CDHR4 CHST12 RP11-570L14.1 NMNAT1 ZNF490 ANKLE1 MPLKIP OPRD1 RP11-209M4.1 OPA3 GABPB2 GTF2IP7 RP11-44D5.1 HINFP AC073065.3 MTND2P12 HUNK BCL2L14 ZNF716 SYT5 HYAL4 TMEM192
FGF22 CHRNA7 ZBTB8B MCF2L2 RP11-308D16.2 TTC16 RP11-111M22.2 DNAH9 MRO LRRTM4 RP11-124D2.7 LRMDA NKAP SWSAP1 IHO1 PRR23C CIBAR1P2 PLCXD1 NPHP1 CYB5R5 NANOG ZNF665 TOGARAM2 SLC19A4P MRPS17P1
RP3-403A15.5 FRMPD1 BNIP3P28 HAP1 MAS1 OLA1P3 SLC24A4 PPP5D1P XPNPEP3 MYOZ3 SMIM31 ZNF321P EEF1GP5 CACNG8 MAST1 MED9 FBXO48 ACOT11 NPAP1 GALR1 SLC5A5 PMCHL1 PCDH11Y RP11-365F18.3 ZNF483
ZNF765 IZUMO1 FCRL2 ZNF506 RP11-15G8.1 CNR2 ZNF154 AC110926.4 HLA-L ATP1A4 PAAF1 TMEM266 SLC47A1 CYP17A1 OR7D2 PRDM7 CA14 KSR2 ZNF829 SLC26A8 DHODH PRR19 TYW5 ZBTB8A UPB1
YWHAQP5 AP006285.1 AP006285.2 MS4A10 RHBG XKR4 SCN3B NR5A2 ABHD18 C17orf75 ZNF726 PCDHGA6 SSTR2 RNF125 ZNF225 MRNIP ZG16 UBE2L5 C2CD3 CYP3A5 MEIOC NPFFR1 UNGP1 CREG2 RP11-240B13.2
ATP6V0A2 PTPRVP FUT2BP RP11-192H23.4 RP11-266I3.1 METTL21A ABRAXAS1 ZNF677 ONECUT3 GOLGA6L22 DCDC1 NYAP2 RP11-74M13.4 ZNF620 ASPA OLAH ZNF470 NME6 AC025335.1 LDLRAD1 TMEM116 PCDHGB8P LRRC36 RP11-231P20.2 VSIG1
ZNF766 RP11-2I17.1 CCDC38 ART4 LRTOMT LRRC74B RP11-77H9.1 ZNF844 LYRM4 RASEF NOS1 ZNF583 TLCD3B TMEM239 NPAP1P3 AC005229.7 RP4-663N10.2 CNKSR3 STRC GOSR1 DNAL1 ZNF70 SULT1C2 CCDC122 AC016712.1
TVP23C CTD-3088G3.8 LCTL ZNF345 GRIK2 KCNG4 TSPAN10 MYLK3 ZFP14 BNIP3P37 PKD1L2 MOGAT3 ALG11 OTUD6A LYRM7 PKNOX1 YIPF4 GRK1 THAP6 MSS51 CCNB3P1 RBFOX3 OR7E94P AL354828.2 UNC13C
ZDHHC24 CRPPA KLRD1 ITK ORAI2 MTCO1P25 NQO2 RNFT2 SLC2A5 ZNF385C SLC7A14 ZNF445 CTB-134H23.3 RP11-548K12.5 IPO5P1 CLNK CTD-2521M24.4 DDX25 FBXO43 PLA2G4C HELB TSEN2 ZNF80 SLC4A5 ZNF835
